Ada complex (ADAC)
Drosophila melanogaster, FlyBase gene groups

Identifier: FBgg0001747
Parent terms: subgroup of Gcn5-containing complexes (GCN5)

Members (4):
- Ada2b (transcriptional Adaptor 2b)
- Ada3 (transcriptional Adaptor 3)
- Gcn5 (Gcn5 acetyltransferase)
- Sgf29 (SAGA-associated factor 29kDa)
